Organism: Mus musculus (genes given as human orthologs)
Source: Harmonizome dataset Allen Brain Atlas Adult Mouse Brain Tissue Gene Expression Profiles
Set type: tissue
Association: gene-tissue associations by differential expression of gene across tissues
Measurement: gene expression by in situ hybridization

High expression (397):
H2BC18, LRIG3, CPA4, ADAM12, LRRC19, HAUS7, LITAF, BCLAF3, CASP4, ACTBL2, APOH, RNF144A, PPP1R35, KEL, SOX14, OR1B1, HACD1, SEMA3F, GIPC2, ADAM17, ITGB3BP, RASSF10, NHERF4, MRGPRX4, SACK1F,
ABRAXAS1, ENAM, PFAS, RBM48, HYKK, ADAMTS9, RDM1, CARD11, SPATA25, RPL4, FAT4, NAA50, LGALS4, GPR15, SHARPIN, PRSS27, ISYNA1, FANCB, FABP4, PRKAG3, YEATS4, GALE, MYOCD, MEI1, SLC47A1,
SPIC, ATP7B, KAT2B, TNFRSF11A, SLIRP, SH2D3C, DIAPH3, VEZF1, CKMT2, PIGN, FAAP24, MSRB3, RARG, ERMAP, CAVIN1, FABP6, LTBP4, ATP2B3, CHGB, RPP25, IL18R1, CDC25A, PLA2G4B, MCMDC2, AEBP1,
SOX17, DNAJC18, WFDC9, FGF23, CSF2RA, POLR2C, RNF207, VAX1, SHB, NCF2, SCO1, IFNA4, PFKFB1, RASGRP2, ARPC5L, MLPH, DDIAS, LYRM1, TRAM1, MEIS3, ADGRE5, MYLIP, DEPDC1, POLE, MAB21L1,
THBD, DSG1, OR1L8, POLR3GL, ASRGL1, ACSBG1, EDN2, KIF4A, FGFRL1, PPP1R14D, POU4F2, WDR45, SH2D4A, FCER2, SLCO2A1, EIF2B1, ELP6, RNF111, TMEM45B, ZNF641, NCAPH, IER5L, CENPB, C1orf185, MYO6,
KITLG, NIPA2, LYZ, ELMOD2, PIK3R6, OTUD6B, ZNF426, RUNDC3B, EPHB1, TREH, ANPEP, EYA2, PITX1, OR3A3, ZNF334, FOXRED2, HEPACAM, HMGCL, PARP14, EDEM2, TSPO2, ADAMTSL1, TFAP2D, ZNF569, SLC16A9,
TRIM54, SEPTIN12, CD163, OR1L6, S100A6, NUP35, COL1A1, CNTN6, CCIN, LYG1, S100A14, BANF1, NUDT5, NOP53, TMEM64, FCGRT, CFP, PRX, PALS2, RNF212, FGFBP1, SLC16A1, TSPAN8, SPECC1, UBQLN2,
OR13D1, PHLDB2, ICAM2, DVL2, PLIN2, C11orf86, SPECC1L, PIM3, JSRP1, ADGRG6, SH3BP2, PLXDC1, TGFBR3, ARHGAP5, MGAT2, ZNF787, CA5B, TCEAL7, ADAD1, GPAM, SPP2, ANKRD53, SPMAP2L, ALPI, KCNK5,
TCP11X2, NT5C2, UBE2C, IGFBP6, HNRNPM, PLCXD2, FOXD1, MS4A3, MINPP1, CWF19L2, SEMA7A, CD14, LAMC1, TRIM60, TREML2, CELSR1, PTPDC1, CST6, KIZ, XRCC4, TNNI2, ACAP1, SDSL, COL24A1, B3GNT5,
PLCXD3, CYB561A3, PIAS2, HTRA2, SPSB2, PLXNA1, PCSK6, KIF22, GNG5, ANKK1, GDF10, CNOT3, CBLN2, POLRMT, KRT79, HGD, SERPINB12, CIMAP1C, CATSPERB, ARFRP1, NAA20, TMEM69, TSGA10IP, ZNF12, UPP1,
FDX1, GAMT, IL33R, LHPP, TNFSF4, CFAP74, RMP64, JMJD6, ITM2A, PMM2, TAAR6, CYTH3, TOGARAM1, PHF8, TNFSF15, MRGPRX3, PSMB8, BCLAF1, ISLR, TIMP4, RICTOR, KIRREL3, NID1, FGF7, GPR63,
ATM, PNMT, PHF10, UPK2, ZSCAN10, NCKAP1L, KCNH5, OR10S1, VEGFA, ZDHHC16, TRAM1L1, FXYD5, CASQ2, PPA2, NT5C1B, RIPOR3, MNT, TIPE2, RPP40, GABRB2, NEUROD1, TCAP, FPR2, EPYC, SYCP1,
ODF2, LOC100507656, MCUB, SPATA22, GADD45A, ANXA1, PRKD1, TBPL2, MMP10, MECOM, EDNRA, APPL2, PTPRE, BMP2, HOXC12, GLMN, TNFRSF18, XRCC1, RPTOR, ACSF3, VPS37D, RASEF, CADM3, SLC27A5, SUGT1,
ARHGAP31, KLRG2, KCNC1, PYGM, DDO, PARP12, HPSE, KRT15, FGG, GNG13, CITED2, HKDC1, DDX4, ITIH2, TES, ATN1, PIK3C2G, SLC16A11, BTN2A2, MUC20, PTPRM, DEPDC1B, ST3GAL2, TMEM82, METRN,
VSIG4, TTN, RPS6KA1, VSIG10, BST1, CUX2, RRP1B, COMMD7, CDC42EP4, DPP3, SMAD6, PIEZO1, PEX7, KRT39, SERPINH1, BRINP3, GRID2, ZNF335, SP6, CARNS1, SLC10A3, PLAT, THNSL1, TMEM71, NAT8,
ITGA5, FXYD4, TRNAU1AP, ARNT, HABP4, FADD, GDPD1, UBE2T, WDFY1, PGPEP1, BGN, CFAP119, MYBPC3, SBF1, TJP2, PRICKLE3, C9orf152, LRRC14B, FZD1, NFE2L3, MAD2L2, XAB2

Low expression (519):
SYT4, IFNE, FGF3, USE1, NADSYN1, SRBD1, DHX30, GTF3C5, GASK1A, RIOX2, HAND1, ZNF488, ACVR1C, ZBTB21, PCSK4, YDJC, MNX1, TLE1, KIF26A, MUSK, CPA5, VIPR2, ELF2, GLT6D1, DPH7,
CASS4, MAPK1IP1L, ACAA2, ARPC1A, MACIR, ARHGDIA, PIK3R4, TNFRSF8, OOEP, PRC1, EIF2B2, SEMA5A, ASPM, SMG5, FOXG1, LRRC14, MYO5B, CNOT1, SLC13A1, PDK4, MTAP, POC1B, TRHR, RALGPS2, HGFAC,
FBXL21P, EIF2S1, APH1A, ENTREP1, LIPT1, QTRT1, FOXD4, TPP2, NTRK3, HEATR1, TERF1, PLBD1, TOP3B, OCRL, COQ8B, SLC45A2, BPIFB1, DYTN, PRELID3B, LMO7, TMEM52, GNA14, NMB, PGLYRP3, TMPO,
FGF19, TGFBR1, ZXDC, PEAK1, TRAPPC3L, MYCL, NKAIN2, ACADSB, PNMA2, FAM53A, MYL4, TCEAL5, NUDT7, MALL, KIF18A, AKR1B10, TMEM186, EMILIN2, TMEM248, CLDN7, ARPC5, RAB3B, SLC26A8, BRAT1, GRPEL2,
PTP4A2, ARF3, KTI12, KCTD10, PON3, THPO, AKNAD1, LSG1, CXCR4, CNTN1, FGD2, SLC30A7, TSR3, ENTPD5, XRN1, CCS, APOL6, NDUFAF1, C10orf62, CNGA2, CCNH, ASB7, ULBP1, KRT84, CRH,
CLPTM1L, SLC10A7, L2HGDH, SNRNP27, BLOC1S1, GABRA2, ILKAP, SMC5, GPC4, BBS7, PALM2AKAP2, FAM76B, WIF1, CBX5, DPH6, EPM2AIP1, SMIM8, TUBGCP6, MMS19, NUDT1, SLC35F5, IPO13, BCL2L2, PEX5, TXNDC9,
PARVG, CYB561D1, TRAPPC2L, BNIPL, RFC2, SNX8, GAS2L3, CDA, DCAF10, GJD3, CMPK1, RBBP6, ASCC2, GIMAP8, TARM1, HCRT, FADS1, GPR61, VMA22, ATP11B, SERPINA3, PITHD1, YAP1, TMEFF1, RNF121,
USP48, IL6, PECR, CLDN2, OSGIN1, MRM2, GALR1, CDC42BPG, ADGRF1, CLEC1B, ANXA7, FABP3, ALG6, FHAD1, PKD2L2, AZIN1, ZNF474, NEURL1B, TRMT1L, ZNF410, IL17F, EXOSC6, POLR2B, EMILIN3, DNAJA4,
SLC22A14, RBM11, CRADD, GTF2I, MICU2, LETMD1, CFAP68, ACTN4, DBH, RAB44, ZC2HC1A, COP1, ABHD17C, CXCL10, ISLR2, HSD17B10, SLC22A24, CEP55, GPR101, KAT7, ZKSCAN8, DNASE1, PTGER2, PBX1, MARCO,
INTS2, TRPC5, SLC15A4, CETN2, FOXA3, EPHA3, KCNK9, VPS4A, BBOX1, FAM120C, SOX11, POGLUT2, MTF2, GPR62, PDZD7, CISH, GABRP, LGALS12, NMT2, ART3, NAA60, SLC25A32, JADE1, VPS11, AP3S1,
WEE2, SPN, COQ7, EFCC1, BACE2, MYRF, GLMP, KCNG2, HNF4A, KICS2, CIMAP1D, GHRL, EMD, SEMA4A, MTHFR, LOX, HAUS8, ASPN, GALR2, SLC35D2, WDR47, BPI, ARMC6, ACMSD, GEMIN5,
EXOSC2, FILIP1, GPR45, DSC2, TELO2, NEIL2, CYP51A1, RFC4, MIA2, CALCR, SKAP1, PCGF6, PARN, PALB2, TMEM79, ACVR2B, GLS, VKORC1L1, ENKD1, TRIM36, SPIN4, MCM4, KCNV2, CKAP2, SEMA4D,
TPH1, FAH, BRS3, EXOC7, AURKB, NRF1, IL34, HAPLN2, ATP6V1A, CCDC116, FOXN2, GET1, LMO1, SPG11, ZNF395, HOOK3, MLF1, CD1D, A1BG, OSTC, GTF3C6, SLC51A, CORO2A, RPL18A, RMND5B,
CLOCK, GPRIN2, NUP133, SAV1, CAB39L, RPL7L1, ARMC8, TEX28, CDCA7, HNRNPR, APOM, GABRG1, MTIF2, FIS1, PATZ1, SMIM20, DEDD, SEC24D, SPRTN, SMYD3, MACO1, GOLGA7, GPX6, ZSCAN21, XXYLT1,
ZBTB48, NGFR, AMN1, FAM149B1, EMC9, NUF2, CDC42EP2, RAB3IP, IFT52, TBX6, STAT2, CLRN3, ASXL3, GOSR1, YBX1, MTMR6, KCNG3, SNCA, ZNF277, FDPS, PPCDC, KLHDC8B, OSMR, FADS3, PDIA2,
PAICS, CHAF1B, PPP1R3A, SF3A1, LAD1, CAMK1G, RRAD, CMTR1, CRIM1, GPR174, HLCS, PHETA2, SLIT2, AVP, DNAJB9, UTS2R, SLCO6A1, NHP2, ANKRD28, SPATA13, TRHDE, ACTG1, CFAP65, NAGK, AR,
RPN1, POT1, NEK7, NAA80, NDC1, TOMM40, CBL, NUP210, ERI1, ZAN, HPSE2, GALC, GMPS, ZDHHC11, RASGRP3, CRB1, WNT8A, C22orf23, GINS3, CNR2, MAOB, RPS10, MRPS28, PTGER4, MVK,
BMP1, GPR82, RRM2, DHRS11, BMAL2, MYOM2, TMEM39B, FKBP3, SHROOM1, OMA1, TXNDC5, RNASEL, ANKS3, GRIN3B, C10orf88, RXFP1, SLC35A3, CASP6, CFAP206, LYPLAL1, C19orf47, LYPD4, PWP1, CFAP418, TMEM169,
RAD54L, RABGAP1L, MPG, CHRD, PLXNA3, ZBTB14, UFL1, GAS2L1, RCOR1, ASB11, PPIL1, CASTOR1, MGAT1, OS9, MORC3, MEPCE, BOLL, KCNK7, H2BC10, CDC34, ANAPC13, ERICH3, ALDH18A1, TMC4, C14orf93,
ZNF580, MICAL2, BHMT2, EFS, AP4M1, GPRIN3, BCKDK, LMX1B, HEBP2, BARD1, TBC1D8B, HMMR, PDE7A, C6orf141, TOMM20, GRHL1, KLHL21, TUBB2A, ALKBH8, H1-8, KLRD1, TRMT5, SLC68A1, KIFAP3, SOX5,
UBQLNL, GREM2, EIPR1, FGF21, FABP5, LRRN4CL, ACSL4, LYPD8, EIF2B4, CFAP58, CSNK1G3, IZUMO1R, DNHD1, CORO1C, TNF, SNX10, SPATS2, USP21, GAST

Gene list: external cortical nucleus of inferior colliculus
